# GOBP_PROTEIN_LOCALIZATION_TO_NUCLEOPLASM

Organism: Mus musculus
Source: MSigDB 2026.2.Mm, GO biological process

protein localization to nucleoplasm

Members (5):
- Larp7 (La ribonucleoprotein 7, transcriptional regulator)
- Mepce (methylphosphate capping enzyme)
- Nop53 (NOP53 ribosome biogenesis factor)
- Tbrg1 (transforming growth factor beta regulated gene 1)
- Wrap53 (WD repeat containing, antisense to Trp53)

Exact source: GO:1990173
